9+0 motile cilium
Gallus gallus, Gene Ontology annotations

A motile cilium where the axoneme has a ring of nine outer microtubule doublets but no central microtubules (and is therefore called a 9+0 axoneme).

Identifier: GO:0097728
Synonyms: motile 9+0 cilium
Parent terms: is a motile cilium
Aspect: cellular component
Evidence codes: IEA electronic annotation

Genes annotated directly (3):
- CFAP45 (cilia and flagella associated protein 45): located in, IEA
- DNAH5 (dynein axonemal heavy chain 5): located in, IEA
- ENKUR (enkurin, TRPC channel interacting protein): located in, IEA
